GO term: endoplasmic reticulum N-glycan trimming
Species: Gallus gallus
Database: Gene Ontology annotations
Description: The trimming, in the ER, of the protein newly attached N-glycan by glucosidases and mannosidases to produce high mannose-type N-glycans.
Identifier: GO:0140277
Synonyms: ER N-glycan trimming
Parent terms: is a N-glycan processing
Aspect: biological process
Evidence codes: IEA electronic annotation

Genes annotated directly (1):
- MAN1B1 (mannosidase alpha class 1B member 1): involved in, IEA
